Organism: Homo sapiens
Source: Enrichr library Rare Diseases GeneRIF Gene Lists
Set type: genes associated with a disease
Resource: https://www.ncbi.nlm.nih.gov/gene/about-generif

Genes (157):
ABCB1, AKT1, AKT2, ANG, ATM, ATRX, AURKA, BIRC5, BRCA1, BRCA2, BRD4, CAV1, CBX3, CCAT2, CCL2, CD274, CD44, CDKN1A, CDKN1B, CDKN2A, CHGA, CRP, CTLA4, CTNNB1, CTSB,
CX3CR1, CXCL10, CXCL8, DAXX, DCLK1, DKK1, DNMT1, EGFR, ELAVL1, EPAS1, ERN1, EZH2, F3, FBXW7, FGFR2, FH, FOXM1, FOXO3, GDF15, GLP1R, GNAS, GOT1, HCAR1, HDAC1, HGF,
HIF1A, HOTAIR, HOTTIP, HPSE, HSPA5, HSPA9, HSPB1, IDO1, IL6, ITGB1, JAK2, KDR, KLF4, KLF5, KRAS, LATS1, LGALS1, LGALS3, LGALS4, LGALS9, MALAT1, MAPK1, MAPK3, MEG3, MET,
MGMT, MIR1247, MIR125A, MIR142, MIR143, MIR144, MIR145, MIR148A, MIR183, MIR195, MIR203A, MIR21, MIR216A, MIR217, MIR223, MIR23B, MIR34A, MIR7-1, MKI67, MSH2, MSLN, MTA1, MTOR, MUC1, MUC4,
NFKB1, NOTCH3, NR4A1, PARK7, PDX1, PKM, PRDM14, PRKCA, PRKCE, PTEN, PTK2, RAB5A, RAC1, RRM1, RRM2, RUNX1, RUNX2, S100P, SIRT1, SLC29A1, SLC2A1, SMAD2, SMAD3, SMAD4, SMARCA2,
SOX11, SOX9, SP1, SPARC, SPINK1, SPRY4-IT1, SRC, STAT3, TFE3, TGFB1, TGFBR1, THBS2, TIMP1, TK1, TNFRSF10B, TNFSF10, TOP2A, TP53, TRPM2, TUG1, TWIST1, TYMS, UCA1, UCHL5, USP9X,
VEGFA, VTCN1, WWTR1, XIST, YAP1, YY1, ZEB1

Gene set: Pancreatic cancer
